Disease: heparin cofactor II deficiency
Species: Danio rerio
Database: Alliance of Genome Resources disease annotations
Description: A thrombophilia characterized by increased risk of thromboembolism that has material basis in heterozygous mutation in the HCF2 gene on chromosome 22q11.21.
Identifier: DOID:0111901
Synonyms: HCF 2 deficiency; HCF2 deficiency; HCF II deficiency; SERPIND1-RELATED CONDITION; susceptibility to thrombophilia due to heparin cofactor II deficiency; THPH10
Parent terms: is a autosomal dominant disease; is a thrombosis; is a thrombophilia
Evidence codes: IEA electronic annotation

Associated genes (1):
- serpind1 (serpin peptidase inhibitor, clade D (heparin cofactor), member 1): implicated via orthology, IEA based on SERPIND1 (Hsa)
